Inh L1-2 Vip Exph5 (id:281)
Homo sapiens, Enrichr library HuBMAP ASCT plus B augmented w RNAseq Coexpression

Set type: marker genes of a cell type
Resource: https://hubmapconsortium.github.io/ccf-asct-reporter/

Genes (98):
PTPRT, LSAMP, FRRS1L, SCN3B, MCF2L2, UNC80, KCNJ6, SERTAD4BP, KCNK3, CYP46A1, CACNA1D, ELAVL4, CADPS, SYNPR, SLITRK2, INTU, ADCY2, SCTR, GPM6A, PHYHIPL, SLC17A6, MRO, TMEM130, SRGAP3, CTNNA2,
DIRAS2, MYT1L, ZNF471, SEZ6, HIF3A, SLC24A2, XKR4, CCDC30, ANKS4B, GABRA1, BAZ2B, CA10, SCN1A, GRM7, FAM107A, CHGB, ANKS1B, GRIA4, CNDP1, SLC6A1, DGKB, SLCO2B1, SVOP, CPNE6, CDKL5,
AGBL4, PCSK2, MAGI2, SLC1A2, DPP6, GRIA2, TNR, ZBTB20, ST8SIA3, CELF4, AP3B2, KCNB1, RAB3C, ATP2B2, TRPM3, FAM135B, VSTM2A, DAO, AMER3, FAM47E, NRXN1, SCG3, PAK3, SRRM4, SNTG1,
CACNA1A, PLCXD3, SV2B, SSTR2, CYP3A5, UNC79, NEUROD1, ASPA, CFAP221, CNTNAP5, MROH7, ZDHHC15, GRM1, CNTN4, KCNC2, NTRK3, SLC7A14, ST18, LRRTM2, AMER2, TMEM196, DDX25, GAD2
